Megalencephaly-Polymicrogyria-Polydactyly-Hydrocephalus Syndrome 3
Rattus norvegicus, Rat Genome Database disease ontology annotations

This disorder comprises macrocephaly, megalencephaly, ventriculomegaly, polymicrogyria, and polydactyly. (OMIM)

Identifier: DOID:9003041
Synonyms: CCND2-related condition; MPPH3
Parent terms: is a Megalencephaly-Polymicrogyria-Polydactyly-Hydrocephalus Syndrome
Evidence codes: ISO sequence orthology

Genes annotated directly (1):
- Ccnd2 (cyclin D2): ISO from OMIM; ISO from ClinVar PMID:17486076
